Relations of Homo sapiens NPY in curated interaction databases, through Pathway Commons

NPY interacts with ATF2 (BIND) [PMID 15546613]; ATP12A (IntAct/BioGRID) [PMID 21988832]; BAG6 (BioGRID) [PMID 21988832]; DPP4 (IntAct) [PMID 21314817]; E2F1 (BIND) [PMID 11799067]; E2F4 (BIND) [PMID 11799067, 15525513, 15782160]; FAP (IntAct) [PMID 21314817]; FLI1 (BIND) [PMID 15735734]; GCM1 (BIND) [PMID 15864327]; GHRL (HPRD) [PMID 11196643]; JUN (BIND) [PMID 15546613]; KMT2A (BIND) [PMID 15960974]; MC4R (HPRD) [PMID 12015205]; MEP1A (BioGRID) [PMID 11278902]; MEP1B (HPRD) [PMID 11278902]; NPFF (HPRD) [PMID 11325787]; NPFFR2 (HPRD) [PMID 12609745]; NPY1R (BioGRID/HPRD) [PMID 7559383, 12007534]; NPY2R (HPRD) [PMID 9001438]; NPY4R (HPRD) [PMID 7493937]; NPY5R (HPRD) [PMID 12007534]; NR1H2 (IntAct/BioGRID) [PMID 15604093, 21988832, 32296183]; PMCH (HPRD) [PMID 12106685]; POLR2A (BIND) [PMID 15899964]; RAB6A (IntAct) [PMID 20360680].
NPY interacts with RBL2 (BIND) [PMID 15525513]; SIM2 (BIND) [PMID 11782478]; SUZ12 (BIND) [PMID 15225548]; TAF1 (BIND) [PMID 15899964]; UBQLN1 (IntAct/BioGRID) [PMID 21988832]; UBQLN2 (IntAct/BioGRID) [PMID 32296183].